Organism: Gallus gallus
Source: Gene Ontology annotations
Aspect: biological process
Further genes annotated only to more specific terms: 442
Evidence codes: IEA electronic annotation

Genes annotated directly: involved in, IEA (5):
ATM, TRAF6, PLAT, ADCY3, ABL1

GO term: cellular response to oxygen-containing compound
Any process that results in a change in state or activity of a cell (in terms of movement, secretion, enzyme production, gene expression, etc.) as a result of an oxygen-containing compound stimulus.
Identifier: GO:1901701
Synonyms: cellular response to oxygen molecular entity
Parent terms: is a cellular response to chemical stimulus; is a response to oxygen-containing compound
Child terms with annotated genes: cellular response to reactive oxygen species (54); cellular response to sterol (9); cellular response to methionine (2); cellular response to lipopolysaccharide (54); cellular response to lipoteichoic acid (1); cellular response to peptidoglycan (1); cellular response to muramyl dipeptide (7); cellular response to folic acid (2); cellular response to L-leucine (12); cellular response to carbon dioxide (2); cellular response to retinoic acid (21); cellular response to vitamin D (5); cellular response to cocaine (4); cellular response to ATP (2); cellular response to cAMP (23); cellular response to cGMP (5); cellular response to carbohydrate stimulus (23); cellular response to ether (2); cellular response to peptide hormone stimulus (117); cellular response to estradiol stimulus (15); cellular response to fatty acid (15); cellular response to triglyceride (1); cellular response to hydroperoxide (4); cellular response to heparin (2); cellular response to nitric oxide (2); cellular response to catecholamine stimulus (18); cellular response to dithiothreitol (1); cellular response to erythromycin (1); cellular response to chloramphenicol (2); cellular response to glutathione (1); cellular response to alcohol (33); cellular response to aldehyde (11); cellular response to ketone (31); cellular response to bile acid (3); cellular response to L-arginine (2); cellular response to arsenite ion (2); cellular response to serotonin (1); cellular response to tetrahydrofolate (1); cellular response to glycoprotein (3); cellular response to amyloid-beta (16); cellular response to bleomycin (2); cellular response to acetylcholine (29); cellular response to flavonoid (1); cellular response to pyrimidine ribonucleotide (1)
